Organism: Bos taurus
Source: Gene Ontology annotations
Aspect: cellular component
Evidence codes: IEA electronic annotation

Genes annotated directly (2):
- LOC618733 (transporter 2, ATP-binding cassette, sub-family B (MDR/TAP)-like): part of, IEA
- TAP2 (transporter 2, ATP binding cassette subfamily B member): part of, IEA

GO term: TAP complex
A heterodimer composed of the subunits TAP1 and TAP2 (transporter associated with antigen presentation). Functions in the transport of antigenic peptides from the cytosol to the lumen of the endoplasmic reticulum.
Identifier: GO:0042825
Synonyms: transporter associated with antigen presentation
Parent terms: is a membrane protein complex; is a endoplasmic reticulum protein-containing complex; part of MHC class I peptide loading complex
